# Infantile Capillary Hemangioma

Organism: Rattus norvegicus
Source: Rat Genome Database disease ontology annotations
Evidence codes: ISO sequence orthology

Genes annotated directly (7):
- Antxr1 (ANTXR cell adhesion molecule 1): ISO from CTD; ISO from ClinVar | susceptibility, ISO from OMIM
- Vegfa (vascular endothelial growth factor A): disease progression, ISO PMID:26957058
- Flt4 (Fms related receptor tyrosine kinase 4): ISO from CTD; ISO from OMIM; ISO from ClinVar PMID:25741868
- Fat4 (FAT atypical cadherin 4): ISO from ClinVar PMID:25741868
- Slc2a1 (solute carrier family 2 member 1): ISO PMID:17554865
- Myh9 (myosin, heavy chain 9): ISO from ClinVar PMID:28492532
- Kdr (kinase insert domain receptor): ISO from CTD; ISO from ClinVar PMID:25741868 | susceptibility, ISO from OMIM

Identifier: DOID:9008660
Synonyms: HCI; hereditary capillary hemangioma; KDR-RELATED CONDITION
Parent terms: is a capillary hemangioma; is a Hereditary Neoplastic Syndromes
